Organism: Caenorhabditis elegans
Source: WormCat

Genes (344):
B0041.9, B0213.18, B0228.10, B0250.19, B0334.12, B0348.8, B0379.12, B0379.13, B0393.10, B0412.6, B0412.7, B0524.10, C01B10.48, C02C6.13, C02F5.15, C03B8.5, C04A2.16, C04F12.17, C04G6.12, C05H8.3, C06A1.8, C06A1.9, C06E7.95, C07A9.14, C07H6.10,
C08D8.3, C09H10.19, C10C6.8, C14C10.8, C14E2.12, C15F1.15, C16A3.11, C16D2.4, C16D9.10, C16D9.11, C17D12.18, C17D12.8, C17H12.36, C18A3.12, C18A3.24, C18D1.21, C23G10.12, C24A1.8, C24G7.6, C25F6.30, C26B2.14, C26C6.13, C26G2.11, C27H5.10, C27H5.9,
C27H6.5, C28D4.17, C29F5.11, C30C11.15, C32F10.9, C33E10.11, C34E11.20, C36E8.11, C41C4.11, C41C4.16, C41C4.17, C46C2.8, C50C3.13, C50C3.14, C51F7.3, C51F7.4, C52G5.13, C53B7.8, C54G4.16, C55F2.3, C56G2.20, D1007.20, D1046.6, D1054.17, D2021.6,
D2023.18, D2096.14, E01A2.11, E01A2.9, EEED8.19, F01D5.12, F07A11.15, F09G2.14, F11A10.9, F12F6.11, F16A11.12, F17C11.14, F17C11.15, F17C11.24, F17C11.25, F18A1.11, F18C5.15, F19G12.14, F19H8.6, F19H8.7, F20D12.10, F21F12.3, F22D6.16, F25G6.21, F25H2.14,
F25H2.15, F25H5.9, F26A10.28, F26D10.24, F28C6.11, F28D1.13, F28D9.6, F29G9.19, F30A10.16, F30H5.4, F32B4.12, F32B5.17, F32E10.10, F33E11.7, F35H10.12, F37A8.7, F37F2.4, F38E11.14, F39B2.14, F41E6.18, F42A8.4, F42H10.17, F43A11.8, F46F11.12, F47E1.19,
F47G4.9, F48A11.7, F48A9.6, F48F5.7, F52G3.6, F53G12.12, F54C9.12, F54E4.17, F54E7.10, F54E7.11, F54F11.6, F54G2.4, F55A11.10, F55A3.8, F55F1.11, F55H12.9, F56A11.14, F56A12.6, F56C9.12, F58D5.11, F58D5.12, F59A2.7, F59C6.15, F59G1.14, H04D03.5,
H06I04.8, H06I04.9, H09I01.2, JC8.15, K02A11.12, K02B9.10, K02C4.7, K02C4.8, K02F3.15, K02F6.11, K04D7.17, K07C10.2, K07C11.11, K07C11.12, K07C5.10, K07C5.12, K07C5.18, K07E1.2, K08E3.11, K08F11.8, K09E9.5, K09H9.11, K10D2.10, K10D3.10, K10G6.10,
K10G6.11, K11C4.6, K11D9.10, K11H12.12, K11H12.13, K12D12.6, K12D12.7, K12D12.8, M01D1.11, M03D4.78, M106.6, M163.14, M7.15, R07G3.16, R08C7.19, R10A10.3, R11A5.8, R12E2.17, R144.18, R151.11, R151.12, R151.13, R166.10, R166.7, smy-2,
smy-3, T01C2.6, T02E1.9, T03F7.8, T04A8.17, T05A6.20, T06C12.16, T06D8.11, T06E4.20, T07D4.7, T08B2.13, T08B6.64, T08D2.11, T08H4.9, T09B4.22, T09B9.10, T09H2.2, T10B9.11, T13E5.1, T15H9.8, T19B4.8, T19C4.12, T19E7.29, T21B4.20, T21F2.3,
T21H8.11, T23B12.13, T23D8.11, T23D8.13, T23G11.12, T23G5.7, T24H10.12, T24H7.6, T25C12.11, T25C12.12, T25D10.11, T25D3.8, T26A8.6, T26H10.10, T27A3.9, T27A8.8, T27A8.9, T27C4.7, T28B8.11, W01A11.21, W01C9.6, W01H2.11, W02B9.3, W03B1.17, W03C9.9,
W04D2.7, W05B2.9, W05G11.7, W06A7.12, W06D12.9, W06H8.17, W07G1.23, W08G11.6, W10C8.17, Y102A11A.16, Y102A11A.17, Y105C5A.1283, Y105C5B.1419, Y110A2AL.20, Y111B2A.35, Y111B2A.36, Y116A8C.50, Y119C1B.13, Y11D7A.22, Y17G7B.25, Y23H5B.10, Y24D9A.10, Y24D9A.9, Y32G9A.15, Y37E3.20,
Y37E3.21, Y37E3.22, Y38E10A.32, Y38F2AR.14, Y39A1A.30, Y39A3CR.11, Y39G10AR.24, Y40B1A.6, Y41D4B.36, Y41E3.464, Y43B11AR.7, Y43F4B.11, Y43F4B.12, Y43F8C.22, Y44A6C.3, Y46E12BL.11, Y46G5A.40, Y47D3B.25, Y47G6A.38, Y48A6C.10, Y49E10.36, Y51A2D.40, Y51H4A.940, Y53F4B.47, Y53F4B.48,
Y54G2A.74, Y55F3AM.23, Y55F3BL.5, Y55F3BR.9, Y57G11C.1145, Y59E1B.14, Y62F5A.11, Y65B4A.10, Y65B4A.11, Y65B4BR.12, Y66H1B.6, Y67A10A.14, Y6B3B.15, Y71D11A.7, Y71F9AL.24, Y71F9AM.7, Y71G10AR.5, Y71G12B.41, Y73B3A.30, Y73B3A.31, Y73B6A.14, Y73B6A.15, Y73F8A.1175, Y74C9A.6, Y75B12B.12,
Y75B7AL.9, Y76B12C.11, Y76G2B.1, Y77E11A.21, Y92C3B.4, Y95B8A.18, ZC395.12, ZC410.9, ZK185.9, ZK20.9, ZK265.10, ZK484.11, ZK484.9, ZK546.18, ZK632.18, ZK643.9, ZK858.10, ZK930.15, ZK994.7

Category: Non-coding RNA: snoRNA
